six4b
Danio rerio, FishEnrichr library GO Biological Process 2018

Set type: genes annotated to a Gene Ontology biological process

Genes (53):
smarcb1a, setdb2, hif1ab, klf3, klf8, sp3a, znf143b, klf11b, hif1al, abraa, pspc1, zgc:114119, six6a, myod1, wnt11, wbp2, hif1aa, nr1d2a, prmt8b, gata6, ddit3, nod2, abrab, usp16, foxi3a,
klf4, prdm5, zgc:113279, sox11a, carm1, rad21a, klf1, klf9, erfl3, e2f7, si:ch73-63e15, foxi3b, si:ch211-117k10, znf703, nfe2l3, kdm3b, znf143a, sp3b, LOC103911624, usp13, six6b, erfl1, ercc2, e2f8, pogza,
arnt, sox11b, klf11a
